Therapeutic Target Database, clinical trial target

Drugs by highest clinical status
Preregistration: (S)-FLURBIPROFEN (inhibitor)
Phase 2: R-flurbiprofen (inhibitor)
Investigative: 1-Chloro-4-(1-phenyl-cyclohexanesulfonyl)-benzene (inhibitor); (5R,6S)-5,6-bis(benzyloxy)cyclohex-2-enone (inhibitor); (5R,6S)-6-(benzyloxy)-5-methoxycyclohex-2-enone (inhibitor); Drug 311951 (inhibitor); Drug 311383 (inhibitor); 1-benzoyl-2-benzyl-1,2-dihydropyridin-3(6H)-one (inhibitor); (2S,3R)-2-(benzyloxy)-3-methoxycyclohexanone (inhibitor); Drug 311952 (inhibitor); Drug 311440 (inhibitor)

Function: Requires the presence of the other members of the gamma-secretase complex for protease activity. Plays a role in Notch and Wnt signaling cascades and regulation of downstream processes via its role in processing key regulatory proteins, and by regulating cytosolic CTNNB1 levels. Stimulates cell-cell adhesion via its interaction with CDH1; this stabilizes the complexes between CDH1 (E-cadherin) and its interaction partners CTNNB1 (beta-catenin), CTNND1 and JUP (gamma-catenin). Under conditions of apoptosis or calcium influx, cleaves CDH1. This promotes the disassembly of the complexes between CDH1 and CTNND1, JUP and CTNNB1, increases the pool of cytoplasmic CTNNB1, and thereby negatively regulates Wnt signaling. Required for normal embryonic brain and skeleton development, and for normal angiogenesis. Mediates the proteolytic cleavage of EphB2/CTF1 into EphB2/CTF2. The holoprotein functions as a calcium-leak channel that allows the passive movement of calcium from endoplasmic reticulum to cytosol and is therefore involved in calcium homeostasis. Involved in the regulation of neurite outgrowth. Is a regulator of presynaptic facilitation, spike transmission and synaptic vesicles replenishment in a process that depends on gamma-secretase activity. It acts through the control of SYT7 presynaptic expression. Catalytic subunit of the gamma-secretase complex, an endoprotease complex that catalyzes the intramembrane cleavage of integral membrane proteins such as Notch receptors and APP (amyloid-beta precursor protein).
EC number: EC 3.4.23.-
Class: Peptidase
Synonyms: S182 protein; Protein S182; Presenilin-1; PSNL1; PS1; PS-1; AD3
Gene: PSEN1
Target: Presenilin 1 (PSEN1)
